Organism: Homo sapiens
Source: Enrichr library Rummagene transcription factors
Set type: gene sets mined from supplementary tables of open-access papers
Resource: https://rummagene.com/

Genes (29):
- EPHX4 (epoxide hydrolase 4)
- KCNA5 (potassium voltage-gated channel subfamily A member 5)
- SLC47A1 (solute carrier family 47 member 1)
- OTUD4 (OTU deubiquitinase 4)
- FAM124B (family with sequence similarity 124 member B)
- SLC47A2 (solute carrier family 47 member 2)
- RNF113A (ring finger protein 113A)
- CDHR1 (cadherin related family member 1)
- TOR2A (torsin family 2 member A)
- ERAL1 (Era like 12S mitochondrial rRNA chaperone 1)
- CHADL (chondroadherin like)
- BCAM (basal cell adhesion molecule (Lutheran blood group))
- IFNLR1 (interferon lambda receptor 1)
- ILKAP (ILK associated serine/threonine phosphatase)
- GIPC1 (GIPC PDZ domain containing family member 1)
- PLPPR5 (phospholipid phosphatase related 5)
- MYOZ2 (myozenin 2)
- SIRT2 (sirtuin 2)
- RC3H1 (ring finger and CCCH-type domains 1)
- NRIP2 (nuclear receptor interacting protein 2)
- KLB (klotho beta)
- DUOX1 (dual oxidase 1)
- LYSMD4 (LysM domain containing 4)
- KRT73 (keratin 73)
- INO80B (INO80 complex subunit B)
- SMTN (smoothelin)
- RNF152 (ring finger protein 152)
- OSM (oncostatin M)
- HADH (hydroxyacyl-CoA dehydrogenase)

Set: PMC10243915-uxad037 Suppl Supplementary Table S1B-Table s3b.pdf-233-SP110 SP110
Study: PMC10243915
